Long Chain Acyl-CoA Dehydrogenase Deficiency (LCAD)
Rattus norvegicus, PathWhiz, Enrichment Map gene sets

Identifier: PW000515
Note: members projected from human orthologs

Genes (14):
Acaa2, Acadl, Acadm, Acads, Acadsb, Acadvl, Acat1, Acsl1, Cpt1a, Cpt2, Echs1, Gcdh, Hadha, Hadhb
